Gene list: PMC6463213-EMBJ-38-e100041-s006.xlsx-up common-Unnamed 0
Species: Homo sapiens
Database: Enrichr library Rummagene signatures
Study: PMC6463213
Set type: gene sets mined from supplementary tables of open-access papers
Resource: https://rummagene.com/

Labelled up (129):
RET, CRADD, CXCL1, H2BC5, ZNF395, SERPINB4, IL36RN, SIGLEC15, STC1, NRG1, CDCP1, CLEC5A, EFNB2, DUSP5, BIRC3, COL22A1, NEDD4L, IL6, MMP9, MAST4, PTGER3, ZFYVE28, APOC1, FN1, NAMPT,
COMMD3-BMI1, TNIK, MMP10, CD59, SLC22A4, FABP4, TUBA4A, MMP7, THBD, GNG11, SEMA6B, MMP19, CXCL5, ADGRG1, CEMIP2, ST3GAL1, CSF3, TMEM200A, DCSTAMP, TPST1, FBXO32, TMCC3, CD274, CD226, ENC1,
NRCAM, SCG5, RRAD, ADAMTS8, CXCL3, TNIP3, SLC4A8, TM4SF1, PPBP, AREG, NT5E, GPC4, PINLYP, LGI2, TGM3, NR2F1, CRISPLD2, DCBLD2, FOSB, EBF1, FAP, RCSD1, IDO1, IGFN1, H2AC4,
CXCL2, CCL3, MTHFD2L, GPAT3, APOE, PLK2, FCRLA, IL24, RGMA, SERPINB3, SESTD1, MMP3, ID1, H2AC8, KDM7A, WNT7B, MMP1, CCL20, SERPINE1, SUCNR1, NRIP3, PAM, INHBA, CORO2B, CSF2,
ARID2, TFPI2, F3, FFAR2, CTTN, CCL3L3, TBX21, SEMA4C, TFPI, CHODL, OSMR, CCL3L1, CYP1B1, TNFRSF12A, CXCL6, KCNN3, BMP6, E2F7, PRSS22, TNFSF14, SERPINB2, BMI1, CCL18, MPZL1, ITGA2,
CLMP, ACOD1, CADPS2, ITGB3
